Organism: Mus musculus
Source: miEAA, GO Annotations indirect mature

microRNAs (1):
- mmu-miR-155-3p

microRNA set: regulation of chaperone-mediated protein folding (GO:1903644)
